Organism: Homo sapiens
Source: Enrichr library Azimuth 2023
Set type: marker genes of a cell type
Resource: https://azimuth.hubmapconsortium.org/

Genes (9):
- CHST9 (carbohydrate sulfotransferase 9)
- EYA4 (EYA transcriptional coactivator and phosphatase 4)
- ITGA8 (integrin subunit alpha 8)
- KIRREL1 (kirre like nephrin family adhesion molecule 1)
- LAMP5 (lysosome associated membrane protein 5)
- PDGFRA (platelet derived growth factor receptor alpha)
- SFRP1 (secreted frizzled related protein 1)
- SORCS1 (sortilin related VPS10 domain containing receptor 1)
- UNC5D (unc-5 netrin receptor D)

Set: Motor Cortex-cross-species cluster-Lamp5+ GABAergic Neuron 3
